# GO0045860 positive regulation of protein kinase activity

Organism: Homo sapiens
Source: miEAA, miRWalk GO mature

microRNAs (61):
hsa-let-7a-5p hsa-let-7b-5p hsa-let-7c-5p hsa-let-7e-5p hsa-let-7f-5p hsa-miR-1-3p hsa-miR-103a-3p hsa-miR-106b-3p hsa-miR-10a-5p hsa-miR-1229-3p hsa-miR-124-3p hsa-miR-125b-5p hsa-miR-128-3p hsa-miR-130a-3p hsa-miR-130b-3p hsa-miR-138-5p hsa-miR-148a-3p hsa-miR-148b-3p hsa-miR-155-5p hsa-miR-15b-5p hsa-miR-16-5p hsa-miR-17-5p hsa-miR-181a-5p hsa-miR-183-5p hsa-miR-192-5p
hsa-miR-193a-3p hsa-miR-195-5p hsa-miR-196a-5p hsa-miR-197-3p hsa-miR-204-5p hsa-miR-205-5p hsa-miR-21-5p hsa-miR-214-3p hsa-miR-215-5p hsa-miR-221-3p hsa-miR-222-3p hsa-miR-23b-3p hsa-miR-26b-5p hsa-miR-296-3p hsa-miR-30a-3p hsa-miR-30a-5p hsa-miR-30b-5p hsa-miR-30c-5p hsa-miR-320a-3p hsa-miR-324-3p hsa-miR-335-5p hsa-miR-34a-5p hsa-miR-375-3p hsa-miR-4284 hsa-miR-451a
hsa-miR-505-3p hsa-miR-605-5p hsa-miR-7-5p hsa-miR-744-5p hsa-miR-877-3p hsa-miR-877-5p hsa-miR-9-5p hsa-miR-92a-3p hsa-miR-93-3p hsa-miR-93-5p hsa-miR-98-5p
